# protein N-acyltransferase activity

Organism: Macaca mulatta
Source: Gene Ontology annotations
Aspect: molecular function
Evidence codes: IEA electronic annotation

Catalysis of the reaction: an acyl-CoA + L-lysyl-[protein] = N6-acyl-L-lysyl-[protein] + CoA + H+.

Genes annotated directly (1):
- KAT2A (lysine acetyltransferase 2A): enables, IEA

Further genes annotated to more specific terms (44):
CLOCK NAA40 NCOA1 JADE1 MEAF6 ING3 HAT1 NAA60 G7N316 BRPF1 ATF2 ESCO2 TAF1 TAF1L NAA50 PHF10 ATAT1 KAT6A KAT2B NAA11 KAT7 CDY KAT5 NAA80 ESCO1
LOC106995435 BRD1 NAA30 MCM3AP BRPF3 EP300 GTF2B KAT6B NAT8 GTF3C4 NAT9 ING4 NAA10 USP22 NAA20 TAF10 KAT8 NCOA3 CREBBP

Identifier: GO:0140186
Synonyms: protein acyltransferase activity
Parent terms: is a acyltransferase activity, transferring groups other than amino-acyl groups; is a catalytic activity, acting on a protein
Child terms with annotated genes: protein N-acetyltransferase activity (45)
